Organism: Mus musculus
Source: miEAA, NPInter precursor

microRNAs (4):
- mmu-mir-200b
- mmu-mir-212
- mmu-mir-21a
- mmu-mir-374b

microRNA set: NONMMUG013229
